microRNA: hsa-miR-200c-3p (part 2 of 2)
Species: Homo sapiens
Database: DIANA-TarBase v9

Targets supported by HITS-CLIP, RNA-Seq (58):
PTPN11, ATP11C, HIF1A, BICC1, AMOTL2, UBA6, PPP2R1B, FAM8A1, CAPRIN2, GLIS2, SRF, DPY19L3, CDK17, SERPINH1, ENC1, SERINC1, MOSPD2, AP1M1, MTSS2, B3GLCT, ETNK1, ZCCHC24, TMEM245, BTF3L4, HERPUD2,
SAMD8, ROR1, ITGA1, NEGR1, MYBL1, ZYG11B, PITPNM3, EEA1, ZYX, FERMT2, SPRED1, ZFTA, PHTF2, FSTL1, IER5, RALGPS2, STRN, ELK3, PAIP2, NCS1, OSMR, N4BP2, HS2ST1, FRMD6, SMARCD1,
CNOT6, NPNT, CRLF3, LRRC8A, SLC35D1, SLC26A2, GLS, CRYBG1

Targets supported by HITS-CLIP, RNA-Seq, qCLASH (21):
SHCBP1, RTL8C, GNAI3, CLIC4, DCBLD2, GOLIM4, KLF4, JAG1, CHSY1, RNF139, EHD1, SRP72, DGKH, NEDD4, ANLN, NPC1, PIP4K2A, KDSR, RAPGEF2, PSAT1, CDC73

Targets supported by HITS-CLIP, qCLASH (110):
- ABCD3 (ATP binding cassette subfamily D member 3)
- ABI2 (abl interactor 2)
- ADK (adenosine kinase)
- AGO2 (argonaute RISC catalytic component 2)
- AGPAT5 (1-acylglycerol-3-phosphate O-acyltransferase 5)
- ALCAM (activated leukocyte cell adhesion molecule)
- ARL5B (ARF like GTPase 5B)
- ASPH (aspartate beta-hydroxylase)
- ASPM (assembly factor for spindle microtubules)
- ATF6 (activating transcription factor 6)
- ATL2 (atlastin GTPase 2)
- ATP2C1 (ATPase secretory pathway Ca2+ transporting 1)
- ATP6AP2 (ATPase H+ transporting accessory protein 2)
- BLTP3A (bridge-like lipid transfer protein family member 3A)
- CAPN7 (calpain 7)
- CASD1 (CAS1 domain sialic acid O acetyltransferase 1)
- CHMP5 (charged multivesicular body protein 5)
- CNEP1R1 (CTD nuclear envelope phosphatase 1 regulatory subunit 1)
- COPA (coat protein complex I subunit alpha)
- CREBBP (CREB binding lysine acetyltransferase)
- CYTH3 (cytohesin 3)
- DMXL2 (Dmx like 2)
- DNAJC8 (DnaJ heat shock protein family (Hsp40) member C8)
- DOLK (dolichol kinase)
- DYNC1H1 (dynein cytoplasmic 1 heavy chain 1)
- E2F3 (E2F transcription factor 3)
- EIF3L (eukaryotic translation initiation factor 3 subunit L)
- EIF4EBP2 (eukaryotic translation initiation factor 4E binding protein 2)
- EIF4G1 (eukaryotic translation initiation factor 4 gamma 1)
- ENSG00000288725
- EPS15 (epidermal growth factor receptor pathway substrate 15)
- FAM107B (family with sequence similarity 107 member B)
- FAM120A (family with sequence similarity 120 member A)
- GARS1 (glycyl-tRNA synthetase 1)
- GFPT1 (glutamine--fructose-6-phosphate transaminase 1)
- GOLGA4 (golgin A4)
- GOLPH3 (golgi phosphoprotein 3)
- GSPT1 (G1 to S phase transition 1)
- HADHA (hydroxyacyl-CoA dehydrogenase trifunctional multienzyme complex subunit alpha)
- HECTD1 (HECT domain E3 ubiquitin protein ligase 1)
- HSD17B11 (hydroxysteroid 17-beta dehydrogenase 11)
- HYOU1 (hypoxia up-regulated 1)
- ITPRID2 (ITPR interacting domain containing 2)
- LMAN1 (lectin, mannose binding 1)
- MACF1 (microtubule actin crosslinking factor 1)
- MAP2K4 (mitogen-activated protein kinase kinase 4)
- MARCHF6 (membrane associated ring-CH-type finger 6)
- MCM10 (minichromosome maintenance 10 replication initiation factor)
- MED12 (mediator complex subunit 12)
- MED13L (mediator complex subunit 13L)
- MLEC (malectin)
- MMS22L (MMS22 like, DNA repair protein)
- MORC3 (MORC family CW-type zinc finger 3)
- MXD4 (MAX dimerization protein 4)
- NCKAP1 (NCK associated protein 1)
- NOL9 (nucleolar protein 9)
- NT5DC3 (5'-nucleotidase domain containing 3)
- PAN2 (poly(A) specific ribonuclease subunit PAN2)
- PAPOLG (poly(A) polymerase gamma)
- PITPNA (phosphatidylinositol transfer protein alpha)
- PLPP5 (phospholipid phosphatase 5)
- PPM1H (protein phosphatase, Mg2+/Mn2+ dependent 1H)
- PPP1R9B (protein phosphatase 1 regulatory subunit 9B)
- PRKDC (protein kinase, DNA-activated, catalytic subunit)
- PROSER1 (proline and serine rich 1)
- PSMB2 (proteasome 20S subunit beta 2)
- PTBP1 (polypyrimidine tract binding protein 1)
- PTEN (phosphatase and tensin homolog)
- QSOX1 (quiescin sulfhydryl oxidase 1)
- RABEP1 (rabaptin, RAB GTPase binding effector protein 1)
- RALGAPA1 (Ral GTPase activating protein catalytic subunit alpha 1)
- RBM15 (RNA binding motif protein 15)
- RLF (RLF zinc finger)
- RNGTT (RNA guanylyltransferase and 5'-phosphatase)
- RPL35 (ribosomal protein L35)
- RPS20 (ribosomal protein S20)
- RPS6KB1 (ribosomal protein S6 kinase B1)
- RRN3 (RNA polymerase I transcription factor RRN3)
- SEL1L (SEL1L adaptor subunit of SYVN1 ubiquitin ligase)
- SERINC3 (serine incorporator 3)
- SIN3B (SIN3 transcription regulator family member B)
- SLC19A2 (solute carrier family 19 member 2)
- SMARCAD1 (SNF2 related chromatin remodeling ATPase with DExD box 1)
- SMIM10L3 (small integral membrane protein 10 like 3)
- SOWAHC (sosondowah ankyrin repeat domain family member C)
- SYNCRIP (synaptotagmin binding cytoplasmic RNA interacting protein)
- TBC1D4 (TBC1 domain family member 4)
- TET3 (tet methylcytosine dioxygenase 3)
- TFAP2A (transcription factor AP-2 alpha)
- TGFBR1 (transforming growth factor beta receptor 1)
- TM7SF3 (transmembrane 7 superfamily member 3)
- TM9SF2 (transmembrane 9 superfamily member 2)
- TM9SF3 (transmembrane 9 superfamily member 3)
- TMEM41B (transmembrane protein 41B)
- TNS1 (tensin 1)
- TUBGCP3 (tubulin gamma complex component 3)
- UBE2B (ubiquitin conjugating enzyme E2 B)
- USP22 (ubiquitin specific peptidase 22)
- USP7 (ubiquitin specific peptidase 7)
- VEZF1 (vascular endothelial zinc finger 1)
- WASHC4 (WASH complex subunit 4)
- WEE1 (WEE1 G2 checkpoint kinase)
- XAB2 (XPA binding protein 2)
- XPO4 (exportin 4)
- YAP1 (Yes1 associated transcriptional regulator)
- YWHAE (tyrosine 3-monooxygenase/tryptophan 5-monooxygenase activation protein epsilon)
- ZCCHC14 (zinc finger CCHC-type containing 14)
- ZDHHC18 (zDHHC palmitoyltransferase 18)
- ZFP36 (ZFP36 zinc finger CCCH-type)
- ZNF354B (zinc finger protein 354B)

Targets supported by Immunofluorescence, Western Blot, qPCR (1):
CDH1

Targets supported by Luciferase Reporter Assay (4):
KLF9, GEMIN2, DNMT3B, RNF2

Targets supported by Luciferase Reporter Assay, Microarrays, Other, PAR-CLIP, RNA-Seq, Western Blot, qPCR (1):
ZEB1

Targets supported by Luciferase Reporter Assay, Microarrays, PAR-CLIP, RNA-Seq, Western Blot, qPCR (1):
- MSN (moesin)

Targets supported by Luciferase Reporter Assay, Microarrays, PAR-CLIP, Western Blot, qPCR (1):
- NTRK2 (neurotrophic receptor tyrosine kinase 2)

Targets supported by Luciferase Reporter Assay, Microarrays, RNA-Seq, Western Blot (1):
EDNRA

Targets supported by Luciferase Reporter Assay, Microarrays, RNA-Seq, qPCR (1):
- ARHGAP19 (Rho GTPase activating protein 19)

Targets supported by Luciferase Reporter Assay, PAR-CLIP (1):
NOTCH1

Targets supported by Luciferase Reporter Assay, PAR-CLIP, RNA-Seq, Western Blot (1):
- XIAP (X-linked inhibitor of apoptosis)

Targets supported by Luciferase Reporter Assay, RNA-Seq (1):
FBLN5

Targets supported by Luciferase Reporter Assay, RNA-Seq, Western Blot (1):
- ERRFI1 (ERBB receptor feedback inhibitor 1)

Targets supported by Luciferase Reporter Assay, Western Blot (2):
BCL2, LPAR1

Targets supported by Microarrays (217):
ABCC3, ADAM8, ADAMTS15, ADGRG1, ADH1B, AIM2, ALDOC, ANGPTL2, ANKH, ANKRD13C-DT, APBB1, APCDD1L, ARHGEF40, ASB2, BACE1, BNIP3, C1orf21, CA12, CA9, CACNG3, CAPN5, CCRL2, CD82, CFH, CHN2,
CHPF2, CHRDL1, CLIC6, CMKLR1, CNIH3, CNTNAP1, COLGALT2, CORO2B, CPE, CPOX, CREB3L1, CSF1, CST3, CTSB, CTSK, CTSO, CTSW, CXCR1, CXCR5, CXXC5, CYP1B1, DCAKD, DEPP1, DNAAF11, DNAH11,
DNASE1L2, ECE1, ECM1, EDNRB, EHD3, ENDOD1, ENPP1, EPOR, F2RL2, FAM171A2, FAM20C, FBN1, FKBP14, FMNL3, FN3KRP, FSIP2, FZD1, FZD8, GAL3ST1, GBP2, GCKR, GFPT2, GPR55, GPR68, GSTA4,
H6PD, HGD, HLA-DMA, HLA-DPA1, HRH4, HSPB9, HTR7, HTRA1, IDO2, IFITM10, IFT172, IGLON5, ING4, IRF2BPL, ISM1, ITGA10, KAT2B, KCNN4, KCTD15, KDELR3, KLRC3, KRTAP19-6, L1CAM, LAPTM5, LHFPL6,
LOXL4, LPAR4, LPXN, LRP1, LRP5, LTBP1, MAGED1, MAP3K5, MAPRE3, MBD5, MFAP2, MMP14, MRC2, MUC15, MYL12A, NAV1, NDNF, NETO2, NNMT, NPAS2, NQO1, OPN3, OR10G2, OR1K1, OR2AE1,
OR5A1, OR5P2, OSBPL5, OTUB2, P2RY6, PAPPA, PCDHA4, PCDHB13, PCDHB14, PCDHB5, PCSK5, PDE7B, PECAM1, PHC2, PHF21A, PIGZ, PLOD1, PLXDC2, PLXND1, PMM1, PNLIPRP2, PNPLA3, PPFIA4, PPP2R2C, PRKCA,
PROS1, PRR32, PTGS2, PTPN22, PTPRS, PXYLP1, RAB43, RALGDS, RASSF4, REEP2, RELN, RGL1, RHBDF1, RHOJ, S100A4, SAMD9L, SBF1, SECTM1, SELENBP1, SELENOM, SEMA3C, SEPTIN6, SERPIND1, SH3PXD2B, SHC2,
SHC3, SHISA2, SIRAL2, SLC14A1, SLC37A2, SLC4A4, SLCO4A1, SLIT2, SORCS2, SPAG4, SPATA45, SPTLC3, SSBP2, ST3GAL5, ST8SIA4, STC1, STEAP3, STK17A, STRADB, SVIL, TENT5C, TFAP2C, TGFB1, TIE1, TMEM163,
TMEM45A, TNC, TNFSF10, TNS2, TRIB2, TSPAN9, TUBB4A, TXNIP, VIPR1, VTCN1, WLS, WNT2B, YPEL3, ZBED8, ZFPM2, ZMIZ1, ZSCAN16

Targets supported by Microarrays, PAR-CLIP (5):
BMP2 EFNB2 GTF2E1 PLPP3 SLC2A14

Targets supported by Microarrays, PAR-CLIP, RNA-Seq (2):
KANK2 ZBTB20

Targets supported by Microarrays, PAR-CLIP, RNA-Seq, qCLASH (2):
B4GAT1, RAB11FIP2

Targets supported by Microarrays, RNA-Seq (21):
- CPNE2 (copine 2)
- SERPINE2 (serpin family E member 2)
- NREP (neuronal regeneration related protein)
- EMP1 (epithelial membrane protein 1)
- IGF2BP3 (insulin like growth factor 2 mRNA binding protein 3)
- ITGB3 (integrin subunit beta 3)
- NT5E (5'-nucleotidase ecto)
- LOX (lysyl oxidase)
- RDX (radixin)
- SHISAL1 (shisa like 1)
- FEZ2 (fasciculation and elongation protein zeta 2)
- LGR5 (leucine rich repeat containing G protein-coupled receptor 5)
- CMTM3 (CKLF like MARVEL transmembrane domain containing 3)
- WIPF1 (WAS/WASL interacting protein family member 1)
- ITGA5 (integrin subunit alpha 5)
- SLC2A3 (solute carrier family 2 member 3)
- PLOD2 (procollagen-lysine,2-oxoglutarate 5-dioxygenase 2)
- LRIG1 (leucine rich repeats and immunoglobulin like domains 1)
- SUSD5 (sushi domain containing 5)
- RASD1 (ras related dexamethasone induced 1)
- DENND5A (DENN domain containing 5A)

Targets supported by Microarrays, qCLASH (5):
- BHLHE41 (basic helix-loop-helix family member e41)
- GPAT3 (glycerol-3-phosphate acyltransferase 3)
- LAMC1 (laminin subunit gamma 1)
- PTGER2 (prostaglandin E receptor 2)
- TPP1 (tripeptidyl peptidase 1)

Targets supported by PAR-CLIP (268):
ACSL3, ACTB, ACTN4, ADISSP, AGAP2, AKT2, ALDH9A1, ALPI, ANKAR, ARHGDIA, ASNSD1, ATP5MJ, ATXN1L, ATXN7-1, AXIN2, B2M, BCCIP, BCL2L13, BCLAF1, BHLHE22, BLCAP, BNIP2, BRD1, C6orf89, C8orf76,
CASP2, CCNB2, CCND3, CCNG1, CDC6, CDCA2, CDKN1B, CELSR1, CHD6, CHEK1, CHM, CLASRP, CLCF1, CLDN4, CLMN, CLSPN, CNOT7, CRIP2, CSTF2T, CUL1, CYP27C1, CYTIP, DAZAP1, DAZAP2, DDX17,
DHX15, DIAPH3, DNAI3, DNPEP, DONSON, E2F2, EI24, EIF2B3, EIF2S3, ELOC, EML4, ENSA, ENSG00000204422, ENTPD7, ERICH1, ESRP1, ETNK2, FAM114A2, FAM168B, FAM199X, FARP2, FBXO38, G3BP2, GAA, GALNT2,
GATAD2A, GATC, GHITM, GJC1, GOSR2, GPR158, GPR63, GRB2, GSE1, GUCY1A1, H2AZ2, HLA-A, HLA-B, HNF1B, HNRNPA0, HOXB5, HOXC6, HRH1, ICMT, IDH3A, IGF2, IL21R, IMPDH2, IP6K1, ITSN2,
JAGN1, JCAD, JMY, JUP, KCP, KHSRP, KIF1B, KLC2, L3MBTL3, LAT2, LDLR, LMNA, LRATD1, LRRC40, MAML2, MAP4, MARK3, MARS2, MCTP2, MGA, MGAT3, MIB1, MIDEAS, MRPL44, MTFR1,
MTFR2, MTMR9, MYO1C, NBPF12, NEDD4L, NEK1, NHLRC2, NHLRC3, NONO, NT5C3A, OCIAD1, OPA3, OSBP, PAFAH1B2, PARD6B, PBX3, PCBP1, PCLAF, PDAP1, PDE3A, PEX26, PIN4, PLEKHB2, PNPT1, POLR1H,
POLR2D, POP5, PPIL4, PPRC1, PRAME, PRP4K, PRPF39, PRPF4, PRRG1, PSAP, PSMD12, PTN, R3HDM2, RAB35, RASSF3, RBM22, RCAN1, RERE, RIMKLB, RNF34, RNF38, RNF4, RNFT2, RPA2, RPRD2,
RRM2, RRP12, RSF1, RTKN, SAE1, SCAMP3, SCUBE3, SEC16A, SEC22C, SF1, SHISA9, SHLD3, SIN3A, SLC25A40, SLC35A2, SLC35F4, SLC39A14, SLC5A6, SMCR8, SMG1, SMIM15, SNAPC5, SNRNP200, SNRPD1, SNX29,
SOCS3, SOCS5, SPATA6, SPATS2L, SPECC1L, SPRYD4, SQSTM1, SSR1, STIP1, STK35, STRADA, STXBP3, SUPT5H, TALDO1, TAOK3, TARDBP, TCP1, TET1, THAP5, THRA, TIMM21, TLR10, TLR6, TMED10, TMED2,
TMEFF2, TMEM229B, TMEM259, TMEM70, TNRC6A, TOB2, TOM1L2, TOP2A, TPD52L1, TSC1, TTC14, UBE2K, UBE2L3, UBE2M, USF3, USP1, USP46, VPS11, VPS33A, VPS35, WBP1, WBP1L, WDR82, WWC1, WWTR1,
YARS2, YES1, YIF1B, YLPM1, ZBTB10, ZBTB35, ZBTB37, ZBTB38, ZBTB5, ZNF264, ZNF33B, ZNF395, ZNF44, ZNF541, ZNF585A, ZNF614, ZNF823, ZNF85

Targets supported by PAR-CLIP, RNA-Seq (16):
- THBS1 (thrombospondin 1)
- MTAP (methylthioadenosine phosphorylase)
- TMOD3 (tropomodulin 3)
- ELK4 (ETS transcription factor ELK4)
- RASSF8 (Ras association domain family member 8)
- PTAR1 (protein prenyltransferase alpha subunit repeat containing 1)
- MIER1 (MIER1 transcriptional regulator)
- CEP20 (centrosomal protein 20)
- MKLN1 (muskelin 1)
- ANP32E (acidic nuclear phosphoprotein 32 family member E)
- LCORL (ligand dependent nuclear receptor corepressor like)
- ARL5A (ARF like GTPase 5A)
- MINDY2 (MINDY lysine 48 deubiquitinase 2)
- NUAK1 (NUAK family kinase 1)
- IFIT2 (interferon induced protein with tetratricopeptide repeats 2)
- NFATC2 (nuclear factor of activated T cells 2)

Targets supported by PAR-CLIP, RNA-Seq, qCLASH (5):
- CBL (Cbl proto-oncogene)
- CLDND1 (claudin domain containing 1)
- MOB1A (MOB kinase activator 1A)
- PHLDA1 (pleckstrin homology like domain family A member 1)
- UGCG (UDP-glucose ceramide glucosyltransferase)

Targets supported by PAR-CLIP, qCLASH (17):
- ATMIN (ATM interactor)
- BCL2L11 (BCL2 like 11)
- CCNJ (cyclin J)
- DNAJC10 (DnaJ heat shock protein family (Hsp40) member C10)
- H1-0 (H1.0 linker histone)
- MALT1 (MALT1 paracaspase)
- MAPK7 (mitogen-activated protein kinase 7)
- MED30 (mediator complex subunit 30)
- MKNK2 (MAPK interacting serine/threonine kinase 2)
- NDC1 (NDC1 transmembrane nucleoporin)
- NOLC1 (nucleolar and coiled-body phosphoprotein 1)
- PURB (purine rich element binding protein B)
- RPS6 (ribosomal protein S6)
- TRIB1 (tribbles pseudokinase 1)
- UBE2R2 (ubiquitin conjugating enzyme E2 R2)
- ZFPM1 (zinc finger protein, FOG family member 1)
- ZIC2 (Zic family zinc finger 2)

Targets supported by RNA-Seq (175):
ABLIM3, ADAM12, ADAM19, ADRA2A, AMIGO2, ANKRD28, ANPEP, ARC, ARHGAP18, ARMC10, ARPC1A, AXL, BCAP29, BLOC1S6, BMERB1, BNC2, BPGM, BRWD1, BTG1, C5orf15, CAV1, CCDC50, CCN2, CCN5, CD59,
CDC42EP3, CDKN2B, CNIH4, CNTNAP3, CRIM1, CRTC1, CSRNP1, CTSC, CYTH1, DACT1, DLX2, DNMBP, DUS4L-BCAP29, F2R, FADS1, FAR2, FGF2, FHL2, FHL3, FOSB, FOXC2, FOXF2, FOXL1, FZD2, GAS2L3,
GEM, GJA1, GLIPR2, GNPDA1, GRB10, GREM1, HES1, HSP90AB1, HTR1D, ID1, ID3, IDS, IER3IP1, IFI44L, IGFBP4, IL11, IL6ST, JUNB, KCNJ12, KCTD12, KCTD16, KIAA0040, KIF11, KLF7, LBH,
LIF, LIMS1, LIMS2, LIPG, MAFA, MAFB, MAMDC2, MAP1LC3B, MAP4K5, MBOAT2, MECOM, MEX3C, MFAP5, MIDN, MMP2, MSMO1, MYADM, MYO1G, MYOCD, MYPN, NEK7, NGEF, NIPAL4, NOG, NSMAF,
NTN4, NUDT19, NUP43, OLFML2A, P4HA3, PANX1, PDGFRB, PDLIM7, PGM2L1, PHACTR2, PHLDB1, PLA2R1, PLCXD2, PLEKHA3, PLGLB1, PLK3, PTPN14, RAB8B, RAP2B, RBM14-RBM4, RIMBP3B, RND3, RTKN2, RUSC2, SACS,
SC5D, SDC4, SELENOF, SEMA3F, SENP3-EIF4A1, SERPINE1, SGMS1, SGPP1, SKIL, SLFN5, SMAD2, SNAI1, SOCS1, SOX4, SPOCD1, STAM2, STT3A, STYX, TAF9B, TCIM, TEAD1, TGFB1I1, TGFBI, TGFBR3, THOC7,
TLL1, TLR4, TMEM123, TMEM65, TMTC1, TNFRSF12A, TNFSF15, TNXB, TPM1, TRAPPC6B, TTC33, TWF1, UBXN8, UFM1, USP12, VASN, VGLL3, VMA21, WNT5A, WWC3, ZDBF2, ZDHHC20, ZDHHC9, ZNF365, ZNF532

Targets supported by RNA-Seq, qCLASH (20):
- PDLIM5 (PDZ and LIM domain 5)
- ZNF460 (zinc finger protein 460)
- HEG1 (heart development protein with EGF like domains 1)
- RDH10 (retinol dehydrogenase 10)
- ARL2BP (ARF like GTPase 2 binding protein)
- HMOX1 (heme oxygenase 1)
- YOD1 (YOD1 deubiquitinase)
- PTPN12 (protein tyrosine phosphatase non-receptor type 12)
- EPHA5 (EPH receptor A5)
- NCEH1 (neutral cholesterol ester hydrolase 1)
- SREK1IP1 (SREK1 interacting protein 1)
- HS6ST2 (heparan sulfate 6-O-sulfotransferase 2)
- SMAD6 (SMAD family member 6)
- ZFP36L1 (ZFP36 like 1 zinc finger CCCH-type)
- FZD6 (frizzled class receptor 6)
- POGLUT2 (protein O-glucosyltransferase 2)
- TMEM43 (transmembrane protein 43)
- ME1 (malic enzyme 1)
- TES (testin LIM domain protein)
- IER3 (immediate early response 3)

Targets supported by RNA-Seq, qPCR (1):
- ID2 (inhibitor of DNA binding 2)

Targets supported by Western Blot (1):
VIM

Targets supported by qCLASH (247):
TMEM167A, RPS16, EZR, MT-ND2, NOMO1, NBAS, CLTC, NFIC, SMARCC1, PGAM1, ETF1, LRRK1, DAZ2, CD164, NUDCD3, CD44, FOXO4, MAZ, BTAF1, SNX5, ERLEC1, UBR4, TTC17, DNAJA1, AC132217.2,
ELAPOR2, UBTD2, MT-ATP8, STT3B, MYO1D, RDH11, EIF3CL, EIF4A2, MAPKAPK5, GLE1, CCNA2, SSH1, HMGA2, MYC, PSMB6, IARS2, GADD45GIP1, SRSF8, EXOSC10, COL4A3, ZSCAN25, RNF43, SNRPB, MALL, DAZ1,
DNTTIP2, URI1, ARID1B, EPAS1, CPSF4, CD2AP, SRRM2, THAP2, GPATCH1, YWHAQ, NEMP1, CLPTM1, EREG, ZNF189, ADAM9, AK4, UFL1, CALR, PKN2, RHOBTB3, MOCOS, SERPINB9, AVL9, AP5S1, UBE2Z,
SLC25A11, EEF2, ENSG00000255872, HSP90AA1, DLST, NADSYN1, ARRDC4, PABPC4, ARHGAP26, OVCH2, NUP210, SET, YBX1, C2orf72, BLZF1, DIP2B, MARVELD3, TOMM22, ZNF286A, MT-ND1, EIF3I, SPRED2, NECTIN4, LMBR1, GSAP,
GTPBP10, NOC2L, STK4, BAZ2A, ZNF302, FAM76A, TMA16, SSR3, ZNF654, HIP1, CLSTN1, IDH2, H3-5, SGCB, CPD, PSMC1, SELENOS, CIC, CBR4, MICAL2, ZNF12, CNNM2, EIF4B, INTS1, AREG,
RPS3, MT-ND4, RPL19, ARNT, PER3, IFNGR1, XRCC2, HIC1, ATL3, RPL23, CKAP2L, RIOK2, BTG2, DAB2IP, YIPF6, REPIN1, SP110, RBBP4, PPP3CA, NFKBID, MT-CO2, PLEC, SMPD4, H3C14, SDHC,
TXN, INTS14, SLC7A5, IL32, GPHRB, NPC2, SLC7A11, PERP, RPS6KA3, MTMR11, F3, ATXN2L, RGMB, ACTR6, STK24, PLCG2, ADGRE5, SLC3A2, MT-CO1, H3C3, LAMB3, CDCA7, ACVR1B, MAT2A, CCT3,
ARPIN, SLC35D2, MT-ND5, KMT2B, RUFY1, LDLRAD3, CCDC9B, TNFRSF21, HSPH1, NFE2L3, FAM117B, EGR1, TPM4, TPP2, FOSL1, MASTL, RPS2, PPIAL4A, TRMT112, OXA1L, TTC7B, TASOR, KPNA4, LRCH1, MYZAP,
PLBD2, RPLP1, MT-ND3, STARD7, CAD, NOMO3, TULP4, LIMK1, GTF2I, CNN2, KITLG, LYZ, GNA12, RAD23B, WDR26, TRIM28, CTC1, UBXN4, PPIAL4G, AKAP12, SYNGR2, MT-CO3, TMEM165, NSA2, UQCRFS1,
VAC14, CCDC90B, CREB3L2, RBMXL2, CD58, SIK1, CTDSPL, ATP5F1B, SERBP1, DDIT4, ENSG00000286239, MAN2B2, SYT13, EPHB3, IRAK1BP1, MT-ND4L, MT-CYB, SECISBP2, GOT1, PABPC1, MCM4, DDOST

Targets supported by qCLASH, qPCR (1):
- GAPDH (glyceraldehyde-3-phosphate dehydrogenase)
